Disease: autosomal recessive nonsyndromic deafness 22
Species: Danio rerio
Database: Alliance of Genome Resources disease annotations
Description: An autosomal recessive nonsyndromic deafness that is characterized by prelingual onset with severe to profound, stable hearing loss and has material basis in mutation in the OTOA gene on chromosome 16p12.
Identifier: DOID:0110480
Synonyms: autosomal recessive deafness 22; autosomal recessive nonsyndromic hearing loss 22; DFNB22; OTOA-related condition; OTOA-RELATED DISORDERS
Parent terms: is a autosomal recessive nonsyndromic deafness
Evidence codes: IEA electronic annotation

Associated genes (1):
- otoa (otoancorin): implicated via orthology, IEA based on OTOA (Hsa), Otoa (Mmu)
